Transcription factor: ZNF18 (zinc finger protein 18)
Species: Homo sapiens
Database: ChEA3 tissue library, muscle
Content: genes co-expressed with the factor in samples of this tissue

Co-expressed genes (300):
CHURC1-FNTB HCST HTATIP2 ELL3 ARPC4-TTLL3 LENG1 RP3-369A17.6 HLA-DOB RP11-497J7.2 PEX11G AC008074.1 BDP1P ZFP91-CNTF ZFP2 AC073109.2 NT5C3AP1 PRRG2 RP11-793H13.10 PRIMPOL TTC13 STX18 BECN1 LRRC23 AURKC CCDC47
AC068533.7 PSME1 RAB2A WDR25 RTF2 ALKBH2 FAM114A2 PIWIL4 LAMTOR2 ZNF143 RP11-15K19.2 CEP19 PHOSPHO2 YBX3 SUGT1P1 RNF20 RIOX2 NHEJ1 CTNNAL1 SIL1 PAK1IP1 STK32C ZNF35 TEX264 SH3GL1P3
ZCWPW1 RNF25 BLOC1S2 ZNF823 GAL3ST1 MTMR14 RMC1 TANK TMEM59 TMEM87A FCN3 TTLL1 ZNF343 AC002985.3 TMEM53 NRBP1 TRMT61B ZNF2 BIVM-ERCC5 PTPMT1 ZHX1-C8orf76 ZNF34 CAST NSMCE1 PMF1-BGLAP
PLRG1 FAM204A MRPS22 LHPP SELENOS FBXO8 IFT74 LARP7 ORC3 HYAL3 GOLGA5 PMS2 WASHC3 RP11-434D12.1 RRP36 ZNF576 MBD4 SMIM26 PEX3 RBM34 SHLD1 TFB2M ALKBH3 CYP2T1P MED8
BLVRB DCPS DYRK4 CAPN14 BBS4 NAE1 ELP3 BRME1 KAT5 NOS2 RALBP1 PARN IFT46 HDAC8 MACO1 GET3 UPF2 ZNF229 HERPUD2 TRAPPC13 KDM1B ZMAT2 CBY1 ZNF846 C3orf38
INTS9 ACTR5 CAMLG ANKRD27 TXNRD3 SUGCT RIOK2 PIH1D1 RP11-195F19.5 ETV7 THOC5 PARD6A SLC6A13 MTIF3 SCFD1 INO80B ZKSCAN8P1 ZNF593 MPHOSPH10 IMPACT RASAL3 TREX1 CASTOR1 AUP1 MSL3
LSM1 ZNF622 ARFIP1 UNC50 TMEM267 TDRKH AAGAB SCFD2 LRIF1 TSLIG2 DHX29 ZNF420 SNHG28 CCDC61 RUFY1 RWDD3 ANG FSAF1 ANKRD49 TFPT GLE1 TMEM258 POLR1C TXNL4B GOSR2
ATP5MF-PTCD1 EIF2B4 SNF8 TYROBP SRA1 EIF2B2 TXNDC9 AIMP1 KHK PBDC1 COP1 UBE2F ZBTB14 KRABD4 FBF1 UXT KRI1 PSMC4 NIPSNAP3A WDR70 SPA17 PYM1 PSMD6 ZNF852 GPX4
RNASEH1 C1orf54 ULK4 SPIRE1 POP5 DTX2P1 RECQL RHOA ZCCHC17 DERL1 TMEM219 ABCF2 SIRAL1 EXOSC5 TRIP4 DDX23 NOP14 ZSCAN32 IL34 ZCWPW2 YAE1 BLVRA COG2 SUN2 CWC15
MRPL17 TMF1 PCGF1 DYNLT3 ATPSCKMT PSMB7 IAH1 FIG4 OSTF1 TAX1BP1 NUP88 FAM229B UBLCP1 PES1 RP11-468E2.4 DPH5 PCYT2 SLC9A5 TAF12 SRD5A3 DDRGK1 BBS12 PIGK C8orf48 HELQ
ABC14-864958H18.2 OR2A20P TMCO1 MRPL53 CCPG1 DCLRE1C UPRT RP11-343C2.11 PTPRO MDP1 PDCL MAK16 ZBTB17 IFT70A MBD2 OAT GTF3C3 LINC03124 STOML2 AGA ODR4 MPHOSPH6 GMPR2 BBOF1 CRYZ
RHBDD1 MTM1 ZNF404 JKAMP CCDC25 UROD TTC5 HTRA2 ZNF816 MORN2 LACTB2 SMYD3 RFXANK ZBTB24 NUB1 CDC123 RNF14 CAAP1 SMUG1 RNF181 ZNF45 THYN1 NOP10 ZNF223 KIF9
